SYNGAP1
Homo sapiens, miEAA, miRTarBase mature

microRNAs (15):
- hsa-miR-3180-5p
- hsa-miR-4265
- hsa-miR-4296
- hsa-miR-4322
- hsa-miR-487a-3p
- hsa-miR-520a-5p
- hsa-miR-525-5p
- hsa-miR-629-5p
- hsa-miR-6748-5p
- hsa-miR-6758-3p
- hsa-miR-6759-5p
- hsa-miR-6793-5p
- hsa-miR-6796-5p
- hsa-miR-6839-3p
- hsa-miR-92b-3p
